# OVOL1 (ovo like transcriptional repressor 1)

Organism: Homo sapiens
Source: ChEA3 tissue library, heart
Content: genes co-expressed with the factor in samples of this tissue

Co-expressed genes (300):
MANEAL RNF2P1 CHST4 NRN1L LRRC37A11P TMEM191A ENHO GET1P1 CD99P1 ATP2C2 PRSS21 SLC44A3-AS1 ANKRD18CP TPBGL KCNE5 HNRNPA1P7 HNRNPCP2 OR2A20P PCBP2P1 NUS1P2 DPYS TMEM265 SCEL RP11-472I20.5 CDIPTOSP
UGT1A6 KRT4 AC016582.2 IL36RN TAT KRT13 RP11-343C2.7 SAA2-SAA4 PPP1R2P1 C3orf85 FAM25A RP11-403I13.9 F11 DEFB109B SRD5A2 ALDH3B2 ERLEC1P1 RP11-475I24.9 RP11-84A14.6 KRT6C AC005752.10 AC000095.12 FAM25BP XX-FW81066F1.2 SAA4
RP11-403I13.4 FAM91A3P DEFB109D MT1DP HSFY2 ACSM4 CTD-2285G11.1 HCG22 RP11-262H14.11 CSAG2 CCDC179 DMBT1 GLUD1P2 CH17-478G19.2 OR52H2P HMGB1P35 CTD-2547E10.6 RP11-885B4.2 RP11-343C2.9 RNASE3 RP11-23J9.6 OR5BK1P TMEM238L NPM1P23 CH17-385C13.2
CYP4A26P FAM238A SRP54-AS1 STPG4 PKD1L3 RP11-551L14.8 BMS1P21 CTC-295J13.3 TEX21P KRT6A PFN1P3 SNX18P26 RP11-141C7.5 DGCR5 RPS21P4 PRSS51 KCNE2 RBBP4P2 RP11-382B18.5 RP11-495P10.10 PDE4DIPP4 AC018804.6 RNF186 CYP4F2 RP11-274B21.12
RP11-1036E20.7 ENO4 UGT2B7 FAM187B2P RP11-434D12.1 LY6D CDR1 AC131097.4 OR2A1 CCDC196 REG3G HLA-J LGALS17A FAM3D RP3-465N24.5 CTD-2313N18.7 RP11-213G2.1 TRGV1 AC010642.2 RP11-403P17.5 C4BPA DRC11L OR6U2P ATP6V0D2 RP11-69H7.2
AP005242.1 SCGB1A1 ZNF705A RP11-346J10.2 RP4-614O4.11 XXBAC-BPG181B23.6 ANKRD18DP RP5-937E21.8 GOLGA8M ANKRD20A11P MGAM2 AC144568.4 MUC22 CEP164P1 TMEM61 GS1-259H13.13 SPTLC1P1 SEPTIN14P19 ERICH6 SMIM2 DPPA2P4 RP11-605P22.1 KRT78 SIGLEC22P RPL23AP34
ULK4P1 RPL23AP51 RP11-353N4.5 RP11-17M15.2 INHCAP SPDYE18 PDZK1P1 AC009120.3 SMURF2P1 MUC5B WEE2 TRGV2 AKR1C8 OFD1P6Y MIPEPP3 RP11-15B24.3 BP-2171C21.2 RP11-204M4.2 GPR79P AC090958.5 RP11-506K19.1 SFTA3 ESRRAP2 ACMSD RP11-157L3.6
ENPP7P4 RP11-553K23.2 LRCOL1 RP11-1221G12.2 IGKJ2 C20orf204 RP3-511B24.5 PGBD4P3 UGT2B10 DEFB109A NUP210P3 RP11-73B2.6 MRPL35P3 RP11-193F5.4 RPL13AP6 SLC25A24P1 HNRNPCP3 CALHM6 RASA4DP RP11-407P15.1 MS4A15 RP11-211N8.3 TEX12 AC007389.1 PARP4P3
RP11-392E22.5 TRGV5 RP11-131M6.1 NUPR2 ULK4P2 RP11-508N22.9 TRIM26BP PPP1R42 TP53TG3 AQP2 ACSM5P1 OR8T1P RP11-123K3.4 RFPL3S AC018735.1 AC138028.1 PTP4A1P6 KRT5 STRIP1 PFN1P4 ST13P15 MEI4 AC005779.2 ACKR5 ST3GAL1P1
OR7E126P RP11-64C12.3 RP1-302G2.5 RP3-369A17.2 NR2E3 Z97634.3 SYNJ2BP-COX16 ZP3RP ALDH3A1 ZBTB32 RP11-274B21.13 RP11-369J21.13 UGT2A3 AC213203.1 RP1 AGAP13P SPINK7 RP11-690I21.3 RPSAP41 CFAP47 RP11-119D9.4 AP002884.2 RP13-210D15.4 GCSHP3 AGAP10P
KRT6B ULK4P3 ZNF883 KRTAP5-2 RP11-402G3.5 AC130709.1 RP11-55J15.2 PPP1R2P10 ACOT6 PRYP3 BMS1P3 VPS11 OR6C68 OR4N2 ATP13A5 RP3-401D24.1 BMS1P22 BMS1P7 DNAAF4 RP11-848G14.2 AC004381.8 TRDC EEF1DP2 CCDC192 RP11-643G16.4
RP11-145E5.5 LGALS9C HCG27 ZBTB45P1 RP11-6B6.3 IGKJ1 IMPA1P1 RP11-50E11.2 TSGA13 RP11-100G15.12 MKRN3 TRPC5OS RNASE7 HMGN2P27 TMED6 ZNF512 ZNF705EP CTD-2207L17.1 CPO PFN1P6 NOL12 SAPCD1 AC027682.1 KRT8P47 TMEM191B
